Organism: Homo sapiens
Source: DisGeNET, all sources
Class: Disease or Syndrome

Score below 0.1, mostly text-mined (11):
F2 F5 MTHFR APOE SERPINC1 CPA1 ATXN3 SERPINE1 PLG THBD PGR-AS1

Disease: Methylenetetrahydrofolate reductase gene mutation
UMLS: C3805092
